Organism: Homo sapiens
Source: miEAA, miRTarBase mature

microRNAs (27):
hsa-let-7a-2-3p, hsa-let-7c-3p, hsa-let-7g-3p, hsa-miR-1233-5p, hsa-miR-1273h-5p, hsa-miR-149-3p, hsa-miR-26b-5p, hsa-miR-30b-3p, hsa-miR-3189-5p, hsa-miR-365a-3p, hsa-miR-365b-3p, hsa-miR-3689a-3p, hsa-miR-3689b-3p, hsa-miR-3689c, hsa-miR-4257, hsa-miR-4728-5p, hsa-miR-4758-3p, hsa-miR-493-5p, hsa-miR-5699-5p, hsa-miR-6134, hsa-miR-6778-5p, hsa-miR-6779-5p, hsa-miR-6780a-5p, hsa-miR-6785-5p, hsa-miR-6799-5p,
hsa-miR-6883-5p, hsa-miR-7106-5p

microRNA set: CES3
